Organism: Homo sapiens
Source: Harmonizome dataset Pathway Commons Protein-Protein Interactions
Set type: interacting protein
Association: protein-protein associations from low-throughput or high-throughput protein-protein interaction data
Measurement: association by data aggregation

Genes (115):
ALYREF, C19orf53, C1QBP, CAPRIN1, CIRBP, CSDE1, CWF19L1, DAZAP1, DCXR, DDX1, DDX5, DECR1, DECR2, DHRS2, DHX9, DUS3L, EHHADH, EMG1, ERI1, FBL, FUS, G3BP1, G3BP2, HDLBP, HNRNPA0,
HNRNPA1, HNRNPA2B1, HNRNPA3, HNRNPAB, HNRNPD, HNRNPDL, HNRNPK, HNRNPL, HNRNPLL, HNRNPR, HNRNPU, HSCB, HSDL2, HSPA8, IGF2BP1, IGF2BP2, IGF2BP3, ILF2, ILF3, KHDRBS1, LRPPRC, LYZ, MARK2, NONO, NUCLEOLIN,
NXF1, PABPN1, PCBP1, PCBP2, PCBP3, PECR, POLDIP3, POLRMT, PRKDC, PTRH2, QKI, RAD21, RBM3, RBM39, RBM42, RBMX, RNMT, RPA1, RPL17, RPL23, RPL23A, RPL24, RPL27A, RPL31, RPL35,
RPL38, RPL8, RPS10, RPS11, RPS13, RPS15A, RPS23, RPS24, RPS26, RPS3, RPS4X, RPS4Y1, RPS6, RPS7, RPS9, RTCA, RTCB, RTRAF, SF1, SFPQ, SLIRP, SND1, SRP14, SRP9, SRSF3,
SRSF7, SSB, SSBP1, STRAP, SYNCRIP, TRA2A, TRA2B, TSLIG2, TSLIG3A, TSLIG3B, USP10, XRCC5, XRCC6, XRN2, ZC3HAV1

Gene set: HSD17B8
hydroxysteroid (17-beta) dehydrogenase 8. In mice, the Ke6 protein is a 17-beta-hydroxysteroid dehydrogenase that can regulate the concentration of biologically active estrogens and androgens. It is preferentially an oxidative enzyme and inactivates estradiol, testosterone, and dihydrotestosterone. However, the enzyme has some reductive activity and can synthesize estradiol from estrone. The protein encoded by this gene is similar to Ke6 and is a member of the short-chain dehydrogenase superfamily. An alternatively spliced transcript of this gene has been detected, but the full-length nature of this variant has not been determined. [provided by RefSeq, Jul 2008] (NCBI Entrez Gene Database, 7923)
Link: http://www.ncbi.nlm.nih.gov/gene/7923
